Organism: Homo sapiens
Source: miEAA, GO Annotations indirect mature

microRNAs (57):
hsa-miR-1238-3p, hsa-miR-338-5p, hsa-miR-4463, hsa-miR-7-5p, hsa-miR-194-5p, hsa-miR-520h, hsa-miR-6792-3p, hsa-miR-6165, hsa-miR-4277, hsa-miR-4692, hsa-miR-556-5p, hsa-miR-526b-3p, hsa-miR-3140-3p, hsa-miR-627-3p, hsa-miR-3201, hsa-miR-6749-3p, hsa-miR-93-5p, hsa-miR-106b-5p, hsa-miR-26b-5p, hsa-miR-4691-5p, hsa-miR-199a-5p, hsa-miR-4796-3p, hsa-miR-208b-5p, hsa-miR-4517, hsa-miR-1911-3p,
hsa-miR-5004-3p, hsa-miR-4722-5p, hsa-miR-208a-5p, hsa-miR-34c-5p, hsa-miR-4468, hsa-miR-3609, hsa-miR-20b-5p, hsa-miR-192-5p, hsa-miR-20a-5p, hsa-miR-4791, hsa-miR-660-3p, hsa-miR-203a-3p, hsa-miR-873-5p, hsa-miR-1261, hsa-miR-107, hsa-miR-3973, hsa-miR-34b-5p, hsa-miR-766-5p, hsa-miR-5193, hsa-miR-548ah-5p, hsa-miR-4673, hsa-miR-4514, hsa-miR-520g-3p, hsa-miR-584-3p, hsa-miR-124-3p,
hsa-miR-6753-5p, hsa-miR-103a-3p, hsa-miR-519d-3p, hsa-miR-17-5p, hsa-miR-4645-5p, hsa-miR-670-3p, hsa-miR-106a-5p

microRNA set: regulation of peptidase activity (GO:0052547)
